Blood_CT2_T regulatory
Homo sapiens, Harmonizome dataset HuBMAP ASCT+B Augmented with RNA-seq Coexpression

Set type: cell type
Association: gene-cell type associations from curated genetic association studies
Measurement: association by various assays and literature curation

Genes (12):
AQP3 CTLA4 NCOR2 ISG20 TNFRSF25 TIGIT IL7R CCR6 TRAT1 TNFRSF4 FOXP3 LTB
